# nuclear-transcribed mRNA catabolic process, non-stop decay

Organism: Candida dubliniensis CD36
Source: Gene Ontology annotations
Aspect: biological process
Evidence codes: IEA electronic annotation

The chemical reactions and pathways resulting in the breakdown of the transcript body of a nuclear-transcribed mRNA that is lacking a stop codon.

Genes annotated directly (1):
- CD36_28180 (ribosome dissociation factor): acts upstream of or within, IEA

Identifier: GO:0070481
Synonyms: non-stop decay; non-stop mRNA decay; nonstop mRNA decay; nuclear-transcribed mRNA breakdown, non-stop decay; nuclear-transcribed mRNA catabolism, non-stop decay; nuclear-transcribed mRNA degradation, non-stop decay
Parent terms: is a nuclear-transcribed mRNA catabolic process
